X-linked hereditary sensory and autonomic neuropathy with deafness
Homo sapiens, Orphanet rare diseases and associated genes

A rare peripheral neuropathy characterized by the association of an axonal sensory and autonomic neuropathy with hearing loss.

Identifier: ORPHA:139583
Parent terms: is a Hereditary sensory and autonomic neuropathy

Associated genes (1):
- AIFM1 (apoptosis inducing factor mitochondria associated 1): disease-causing germline mutation(s), PMID:25986071
